# connective tissue cancer

Organism: Homo sapiens
Source: Harmonizome dataset GWASdb SNP-Disease Associations
Set type: disease
Association: gene-disease associations by manual GWAS curation
Measurement: genetic association by data aggregation from genome-wide association and other genetic association studies

A musculoskeletal system cancer that is located_in connective tissue. (Human Disease Ontology, DOID_201)

Genes (14):
EGR2, GRM4, CIROZ, ADAMTS6, ADAMTS17, TASOR2, ARHGEF10, CREB5, ZC3H3, KCNMA1, MTSS1, GPR149, TRAPPC9, RAD50

Link: http://jjwanglab.org/gwasdb/gwasdb2/gwasdb2/go_trait/DOID:201
